Organism: Homo sapiens
Source: Harmonizome dataset GO Molecular Function Annotations 2023
Set type: molecular function
Association: gene-molecular function associations from curated gene annotations
Measurement: association by literature curation

Genes (32):
AWAT1, AWAT2, CRLS1, DGAT2L6, GPAM, GPAT2, GPAT3, GPAT4, HHAT, LCAT, LCLAT1, LPCAT1, LPCAT2, LPCAT3, LPGAT1, LRAT, MBOAT1, MBOAT2, MBOAT4, MBOAT7, PIGW, PLA2G15, PLA2G4A, PLA2G4C, PLAAT1,
PNPLA2, PNPLA3, PNPLA4, PRDX6, SOAT1, SOAT2, TAFAZZIN

Gene list: O-acyltransferase activity
Catalysis of the transfer of an acyl group to an oxygen atom on the acceptor molecule. (Gene Ontology, GO_0008374)
Link: http://amigo.geneontology.org/amigo/term/GO:0008374
